# MyD88:MAL(TIRAP) cascade initiated on plasma membrane

Organism: Homo sapiens
Source: Harmonizome dataset Reactome Pathways 2024
Set type: pathway
Association: protein-pathway associations from curated pathways
Measurement: association by literature curation

Genes (112):
AGER, ALPK1, APP, ATF1, ATF2, BTK, BTRC, CASP8, CD14, CD36, CHUK, CREB1, CUL1, DUSP3, DUSP4, DUSP6, DUSP7, ECSIT, ELK1, FBXW11, FGA, FGB, FGG, FOS, HMGB1,
IKBIP, IKBKB, IKBKG, IRAK1, IRAK2, IRAK3, IRAK4, JUN, LRRC14, LY96, MAP2K1, MAP2K3, MAP2K4, MAP2K6, MAP2K7, MAP3K1, MAP3K7, MAP3K8, MAPK1, MAPK10, MAPK11, MAPK14, MAPK3, MAPK7, MAPK8,
MAPK9, MAPKAPK2, MAPKAPK3, MEF2A, MEF2C, MYD88, N4BP1, NFKB1, NFKB2, NFKBIA, NFKBIB, NKIRAS1, NKIRAS2, NLRC5, NLRX1, NOD1, NOD2, PELI1, PELI2, PELI3, PPP2CA, PPP2CB, PPP2R1A, PPP2R1B, PPP2R5D,
RELA, RIPK2, RPS27A, RPS6KA1, RPS6KA2, RPS6KA3, RPS6KA5, S100A1, S100A12, S100A8, S100A9, S100B, SAA1, SIGIRR, SKP1, SOCS1, TAB1, TAB2, TAB3, TIFA, TIRAP, TLR1, TLR2, TLR4, TLR6,
TNIP2, TP53, TRAF2, TRAF6, UBA52, UBB, UBC, UBE2N, UBE2V1, USP14, USP18, VRK3

Link: https://reactome.org/PathwayBrowser/#/R-HSA-166058
